# nuclear pore distribution (GO:0031081)

Organism: Caenorhabditis elegans
Source: WormEnrichr library GO Biological Process AutoRIF Predicted zscore
Set type: genes predicted for the term from their co-expression with genes already linked to it

Genes (200):
acly-2 adpr-1 apc-17 arid-1 aspm-1 athp-1 atl-1 attf-3 B0511.12 bltp-2 C01F1.6 C10G11.6 C14B1.7 C17H12.2 C30G12.6 cbd-1 ced-3 cept-2 cey-2 cgh-1 chs-1 cip-2A citk-2 clk-2 cmtr-1
cpb-3 cpg-1 crml-1 cye-1 cyp-31A2 D1044.6 dcaf-1 dgk-4 dgtr-1 dna-2 dock-11 dro-1 drp-1 duo-1 duo-3 ect-2 egg-1 egg-2 egg-6 elli-1 F25G6.9 F26F2.7 F26G1.1 F31F6.1 F31F6.3
F41H10.3 F45F2.10 F54E12.2 F56C9.10 F56C9.6 gex-3 gfat-2 gla-3 gld-4 glp-1 gsox-1 H05L14.2 hat-1 hcp-1 him-1 him-6 hira-1 hpo-40 hrde-1 htp-3 icp-1 ima-2 inpp-4B ints-1 ints-2
isw-1 K05C4.4 K09D9.12 K11H3.4 K11H3.8 K12D12.5 kca-1 klc-1 klp-19 let-711 lex-1 lin-36 lotr-1 luc-7L3 M106.2 M116.5 mask-1 mcm-2 mel-28 memi-1 met-2 mip-2 mlst-8 morc-1 mre-11
mrp-4 mrp-7 msh-6 mut-7 nefr-1 nemp-1 nmy-2 nos-1 nos-3 npp-10 npp-12 npp-14 npp-15 npp-21 npp-3 npp-6 npp-7 npp-9 ntl-2.2 orc-1 par-3 par-4 parp-1 perm-1 pid-5
pipp-4P plk-3 pold-1 pole-1 ppm-1.D prg-1 psme-4 ptc-1 puf-11 puf-3 R07B7.2 R10E4.11 R10H10.7 R119.1 rcor-1 rev-3 rga-3 rike-1 rme-2 rmh-1 rod-1 rpn-2 rrf-3 rskn-1 rtel-1
sart-3 sas-1 scc-3 sep-1 sin-3 slmp-1 smc-3 smc-4 smc-6 spd-5 sqv-5 srgp-1 sumv-1 T07C4.3 T19B4.5 T21B10.3 T23H2.3 T24B8.7 T26A5.2 taf-6.2 tbcd-1 tim-1 tpp-2 uba-2 ubr-5
ubxn-6 usp-4 W04A8.6 W06E11.1 wago-1 wago-4 wee-1.3 wrn-1 Y102A5C.5 Y41D4B.4 Y48G1BL.5 Y48G1C.8 Y53C12A.11 Y53F4B.9 Y54G11A.1 Y56A3A.16 Y57A10A.31 Y59A8B.21 Y65A5A.2 zim-3 ZK637.6 ZK688.5 ZK809.5 ztf-20 zyg-9
